Gene set: SALL4 22934838 ChIP-ChIP CD34+ Human
Species: Homo sapiens
Database: Enrichr library ChEA 2022
Study: PMID:22934838
Set type: target genes near binding peaks of a transcription factor in ChIP experiments
Resource: https://maayanlab.cloud/chea3/

Genes (1067):
AAAS, AASDH, ABCA13, ABCA3, ABCB11, ABCC5, ABCC9, ABCE1, ABCF2, ABCG8, ABHD2, ABI3BP, ABL1, ACBD6, ACIN1, ACO2, ACOT7, ACTG2, ACTN4, ACTR6, ADAM9, ADAMTS18, ADAMTSL1, ADIPOR2, ADORA3,
ADPGK, ADPRH, AFF3, AFG3L2, AFP, AGPAT1, AGPAT5, AGPS, AHCYL1, AIF1, AKAP13, ALDH1L1, ALG2, AMD1, AMPH, ANAPC10, ANAPC7, ANK1, ANK3, ANKFY1, ANKHD1, ANKRD37, ANKRD7, APH1A, APOL6,
APTX, AQP4, AQP9, ARFGEF1, ARHGAP11A, ARHGAP12, ARHGAP18, ARHGAP5, ARHGAP9, ARHGDIB, ARHGEF9, ARID1A, ARIH1, ARL15, ARL6IP6, ARMC1, ARMC2, ARMC8, ASB15, ASPH, ASPM, ASXL2, ATG4C, ATM, ATP6V1C1,
ATP6V1C2, ATP6V1H, ATXN7L2, AXIN2, AZI2, B2M, B4GALNT3, B4GALT4, BAG4, BBS5, BCAN, BCAR3, BCAT1, BCL2, BCL6, BCL7B, BCLAF1, BCR, BFSP2, BLVRB, BMI1, BMPER, BRD2, BRD8, BRIP1,
BSDC1, BTC, BTN3A3, BYSL, C1S, C2, CA5B, CABP1, CABP5, CABYR, CACYBP, CALCA, CAMK1G, CAND1, CAPN3, CAPZA1, CARD11, CARD9, CASK, CASP8, CASQ1, CAV1, CAV2, CBR4, CCDC13,
CCDC57, CCDC60, CCL1, CCL2, CCL27, CCNB3, CCR1, CCT3, CD163L1, CD1D, CD2AP, CD2BP2, CD34, CD44, CD52, CDC37L1, CDC42BPB, CDC42EP3, CDC6, CDCA7L, CDH24, CDK5RAP2, CEBPZ, CELSR2, CEP250,
CFH, CGNL1, CH25H, CHCHD7, CHIT1, CHRNB3, CHRNE, CHST5, CISH, CLCN4, CLDN1, CLDN14, CLDN20, CLIC5, CLTA, CMYA5, CNBD1, CNOT1, CNTROB, COBL, COL12A1, COL5A2, COL9A2, COLEC10, COMMD9,
COPS5, COPS8, COQ9, CORT, COXFA4, CPB2, CPD, CPEB4, CPLX2, CPLX4, CPT1A, CRADD, CRAT, CREB1, CREM, CRH, CRIPTO, CRLF3, CRTC1, CRYGC, CRYZ, CS, CSMD2, CSNK1A1, CSNK2B,
CSPP1, CST8, CSTF2T, CTNNB1, CTNND1, CTNND2, CTSC, CUL3, CXCR4, CXXC4, CYB5D1, CYBRD1, CYCS, CYP19A1, CYP2F1, CYP3A5, CYP4F8, DAB2IP, DACT1, DAD1, DAPK3, DARS2, DAXX, DCBLD2, DCC,
DCP2, DCT, DCTD, DDB1, DDX28, DDX42, DDX52, DEFA5, DEFB118, DGCR8, DGUOK, DHRS9, DHX16, DLG3, DLL3, DMBT1, DMD, DMXL1, DNAJB14, DNAJB5, DNAJC14, DNAJC16, DNAJC18, DNER, DOCK8,
DPP10, DPY19L4, DPYSL3, DRC8, DRG1, DTWD1, DYNLRB2, EAF1, EAF2, ECHDC1, ECHDC3, EDEM1, EDN1, EDNRB, EED, EEF2K, EFHD2, EGFL8, EGR2, EIF2S3, EIF4G1, ELAC2, ELF1, ELL2, ELMO1,
ELOVL6, ELP3, EMP3, ENC1, ENPP5, ENTPD1, ENTPD3, EPB41, EPB41L3, EPB42, EPC2, EPDR1, EPHB6, EPM2AIP1, EPS8L3, ERCC4, ERG, ERN2, ESM1, ESPL1, ESRRG, ETNK1, ETV1, EXOC1, EXOC5,
EXT1, F3, FABP4, FADS2, FADS6, FAM107B, FAM24B, FAM43B, FAM81A, FARS2, FAS, FASTK, FBL, FBP1, FBXL5, FBXO15, FBXO38, FCAMR, FEM1C, FGD4, FGF10, FGF17, FGFR1OP2, FGL1, FKBP8,
FLAD1, FLRT3, FMNL2, FNDC3B, FNDC5, FOXP2, FPGT, FRMD3, FRMPD1, FRS2, FTSJ3, FUT8, FYCO1, FYN, GABRB1, GALK2, GAN, GANC, GARNL3, GAS2, GBF1, GCNT2, GDAP2, GDNF, GGPS1,
GIMAP1, GIPC2, GJA1, GLB1L, GLDN, GLG1, GLI3, GLRA2, GLRA3, GLTP, GM2A, GMPR2, GNA14, GNAT2, GNG4, GNG8, GNPNAT1, GNRHR, GP5, GPR21, GPR25, GPR3, GPR63, GRAP2, GRHL1,
GSTM3, GTF2A1, GTF2A2, GTF2I, GTF3C3, GTPBP2, GYPC, HADHA, HBE1, HDAC6, HDGFL1, HECW1, HEPH, HEXA, HHEX, HIP1, HIP1R, HK3, HLA-DMB, HLA-DPA1, HMBS, HMGB2, HNF4G, HOXA3, HOXD9,
HRH2, HS3ST5, HSD11B1, HSD17B4, HSPB6, HSPBAP1, HTR2A, HTRA2, HTRA4, HYPK, ID2, ID3, ID4, IDH3B, IER2, IFT122, IFT74, IGFBP6, IGFBP7, IGSF6, IGSF9, IHH, IKBKE, IL17B, IL18RAP,
IL19, IL1B, IL1RAPL1, IL20, IL22RA1, IMMP2L, INHBA, INPP5B, INPP5F, IQGAP2, ISL1, ITGA5, ITGB1, JAK2, JPH1, KCNAB1, KCND2, KCNE4, KCNH2, KCNH5, KCNH8, KCNJ1, KCNJ3, KCNMB2, KCNMB3,
KIAA0040, KIF20A, KIF25, KIF2B, KLF12, KLHL20, KLHL27, KLK15, KLRD1, KPTN, KRIT1, KRTAP13-1, KRTAP13-3, KRTAP21-1, LAMA2, LAYN, LCP1, LEMD1, LENEP, LEP, LGI1, LHFPL1, LHFPL3, LHX6, LIMS1,
LIPG, LITAF, LONRF1, LRIG1, LRRFIP1, LRRTM2, LSM3, LSM6, LTA, LUC7L, LY6G5B, LYSMD3, M6PR, MAD2L1, MAD2L1BP, MAGEB3, MAGED1, MAP2, MAP2K3, MAP2K6, MAP3K12, MAP3K13, MAP3K5, MAP3K6, MAP3K7,
MAP4K4, MAPK14, MAPK8IP1, MAPKAPK2, MAPKBP1, MAPT, MASP1, MBNL1, MBNL3, MC2R, MCF2L, MCM10, MDGA1, MDH1, MDM4, MED12, MED19, MEF2A, MEF2C, MEGF10, MEIS1, MFAP3L, MGAT3, MGLL, MGST3,
MITF, MLH1, MME, MMP1, MMP2, MN1, MORC1, MPPED2, MRPL13, MRPL15, MRPL30, MRPL32, MRPL47, MRPL50, MRPS14, MSRA, MTA3, MTBP, MTMR11, MTNR1A, MTSS1, MTUS1, MTX1, MTX2, MYCBP,
MYL1, MYLK, MYO18A, MYO6, MYO9A, MYOC, MYOZ2, N4BP1, NADK, NBEA, NCDN, NCF2, NCKAP1L, NCOA3, NCOA4, NDE1, NDFIP1, NDP, NDUFA13, NDUFA5, NDUFB5, NDUFB6, NDUFV2, NECAP1, NEFL,
NEK10, NEK4, NEK9, NFATC2IP, NFIA, NFIB, NFKBIA, NFX1, NHLH1, NID1, NIN, NISCH, NIT2, NMBR, NMD3, NOC2L, NPAT, NPHS2, NPPB, NR1I2, NR3C1, NR4A3, NRAP, NRAS, NRG1,
NSDHL, NSUN4, NTN4, NUAK2, NUDT2, NUDT4, NUP205, NUP214, OCIAD1, OLFM3, OLFML1, OR10AD1, OR10G2, OR10Q1, OR11L1, OR13H1, OR1B1, OR1J4, OR1K1, OR2AE1, OR2AG1, OR2F1, OR2H2, OR2L13, OR2L8,
OR2Z1, OR4K13, OR4K2, OR51D1, OR51E1, OR51F2, OR51G2, OR5F1, OR6C4, OR7D4, OR8B12, OR8D2, OR8D4, OR8H1, ORMDL2, OSBPL9, OSR2, OSTF1, OTUD5, OVGP1, OXR1, P2RY1, PADI1, PADI6, PAGE1,
PAK1IP1, PANK3, PAQR3, PARP16, PAX3, PAX4, PAX7, PBX1, PCDHAC2, PCDHGA2, PCDHGC5, PCK1, PCMT1, PCMTD2, PCSK6, PDAP1, PDCD1LG2, PDCD4, PDCD6, PDE1B, PDE4B, PDLIM2, PEF1, PELO, PER3,
PEX1, PEX11B, PF4V1, PGC, PGK2, PHF13, PHF20L1, PHF23, PHF5A, PHF7, PHLDB2, PHTF2, PHYHIP, PIGA, PIM1, PIM2, PINX1, PIP5K1B, PITRM1, PITX2, PKD1L1, PKIB, PLA2G12B, PLA2G4A, PLA2G7,
PLAGL1, PLAGL2, PLCXD2, PLEKHA8, PLEKHG3, PLN, PLSCR4, PLXDC1, PNMA2, POFUT1, POLG, POLH, POLQ, POLR1C, POLR2D, PPFIBP2, PPHLN1, PPIB, PPP2R5C, PRDM8, PRELP, PREX1, PRKAG2, PRKCQ, PRKD3,
PRL, PRND, PROK2, PROX1, PRPF3, PRPS1L1, PRR7, PRSS12, PRSS23, PRSS8, PSD3, PSD4, PSEN1, PSMA1, PSMA2, PSMA5, PSMA6, PSMD5, PSORS1C1, PTEN, PTGES3, PTGFR, PTGS2, PTPDC1, PTPN4,
PTPRE, PTPRR, PTTG1, PURG, RAB11FIP1, RAB37, RAB3C, RAB40A, RAB8A, RAB8B, RABGAP1, RABIF, RAD23B, RAF1, RAPGEF1, RASSF5, RBBP6, RBM7, RBMS1, RBMS3, RBMX, RBMY1A1, RBMY1E, RBMY1F, RBMY1J,
RCL1, REL, REP15, RESP18, RFX3, RFX4, RGMB, RGS19, RGS2, RGS20, RGS3, RGS8, RHCE, RIOK2, RNASE13, RNF121, RNF13, RNF139, RNF146, RNF149, RNF38, RNF39, RNF6, RNPC3, RORA,
RORC, RPL23, RPL26, RPL27, RPL36A, RPL41, RPS11, RPS15A, RPS16, RPS20, RPS23, RPS27A, RPS5, RPS9, RPSA, RREB1, RRM1, RTN1, RTTN, RUFY3, RUNX1, RUNX2, RWDD3, RXRB, RXRG,
S100A14, S100A5, SAP30BP, SCGN, SCN2B, SCRN2, SCUBE3, SDHB, SEC24D, SECISBP2, SELL, SEMA4F, SEPHS1, SERINC5, SERPINB7, SERPIND1, SERPING1, SERPINH1, SERTAD3, SERTAD4, SF3B4, SFRP4, SH3BGRL2, SH3GLB2, SHPRH,
SIAH2, SIL1, SIN3A, SIRPB2, SIRPD, SIX2, SKP2, SLAMF9, SLC12A2, SLC13A3, SLC16A12, SLC16A14, SLC20A1, SLC23A3, SLC24A3, SLC24A4, SLC25A18, SLC25A25, SLC25A37, SLC26A2, SLC29A1, SLC29A3, SLC2A3, SLC2A8, SLC30A3,
SLC31A1, SLC32A1, SLC33A1, SLC35A1, SLC35B1, SLC35C1, SLC39A1, SLC39A7, SLC41A3, SLC43A3, SLC6A13, SLC7A2, SLC7A5, SLC8A3, SLCO4C1, SLIT2, SLITRK4, SLN, SLU7, SMAD5, SMAD9, SMOC1, SNCAIP, SNRPC, SNRPN,
SORBS2, SOX17, SP3, SPAG9, SPATA20, SPATC1, SPHK2, SPON2, SPOP, SPRR4, SPTBN1, SRGAP3, ST8SIA4, STARD13, STAU2, STK17A, STK17B, STK38, STK39, STRA6, STX7, STYK1, SUCLG2, SULF1, SUMO3,
SUPT7L, SWAP70, SYNCRIP, SYNPO, SYTL2, TAC4, TACC1, TACR1, TAF5L, TAL1, TANC1, TANK, TAS2R38, TAS2R60, TBC1D10B, TBC1D22A, TBL1XR1, TEKT2, TEX264, TFB1M, TGDS, TGM6, THADA, THBS3, THUMPD2,
TIE1, TIFA, TIMELESS, TLR2, TM2D1, TM2D2, TM4SF1, TMC4, TMED5, TMEM14A, TMEM33, TMEM64, TMEM69, TMEM87A, TMOD1, TMPRSS4, TMTC4, TNF, TNFAIP3, TNFRSF10D, TNFRSF21, TNFSF4, TNNI3K, TNPO2, TNPO3,
TOMM40, TOP2A, TOP2B, TOR1AIP2, TPO, TREM1, TRIM31, TRIM33, TRIM34, TRIM39, TRIM52, TRIM7, TRO, TSC22D1, TSC22D3, TSSK6, TTC5, TTK, TTLL5, TTLL7, TXNL4B, UBAP2, UBB, UBC, UBE2D3,
UBE2U, UBP1, UBTF, UHRF1, UNC50, UPK1B, UPP2, USP12, USP3, USP49, USP5, UTP15, UTRN, VAPB, VEPH1, VGLL2, VPS13B, VPS16, VPS41, WDR26, WDR3, WDR41, WDR55, WFDC12, WNT16,
WNT8A, WSB2, XPNPEP1, XPO5, YWHAH, ZBTB1, ZC3H10, ZC3H11A, ZC3H12A, ZC3H12B, ZFAND2B, ZFHX4, ZFP42, ZFX, ZMYM1, ZMYM6, ZNF140, ZNF148, ZNF189, ZNF19, ZNF24, ZNF300, ZNF329, ZNF334, ZNF343,
ZNF366, ZNF432, ZNF436, ZNF451, ZNF454, ZNF471, ZNF512, ZNF551, ZNF565, ZNF577, ZNF607, ZNF665, ZNF670, ZNF678, ZNF691, ZNF7, ZP2
